Curated Gene Ontology annotations of one organism
Evidence codes: ISS sequence or structural similarity

cytochrome-c oxidase activity (molecular function, GO:0004129)
- COI (Cytochrome c oxidase subunit 1): enables, ISS

mitochondrial inner membrane (cellular component, GO:0005743)
- COI: located in, ISS

Organism: Chrysomela knabi
